Gene set: Central Visual Impairment
Species: Homo sapiens
Database: Harmonizome dataset DisGeNET Gene-Disease Associations
Link: https://www.disgenet.org/browser/0/1/0/C3810365
Set type: disease
Association: gene-disease associations curated from genetic association studies
Measurement: genetic association by data aggregation from genome-wide association and other genetic association studies

Genes (146):
PHGDH, AIMP1, RNF13, WARS2, PIGC, SLC35A2, SCN1A, TWNK, PDSS2, POGZ, WASHC4, TGFB1, BLOC1S2, MT-ND5, CLIP1, MMP9, FERRY3, RRM2B, TIMP1, RAB3GAP1, MED25, TUSC3, SCN9A, RSRC1, MT-CO2,
PIGY, COL1A2, POLG, ST3GAL3, NAGA, ACP6, CCDC47, SARS1, IL10, CXCL9, PTPRC, DUSP5, FCGR2B, ADNP, NSUN2, PON1, DAP, PARS2, SLC45A1, CDKL5, LMAN2L, TBC1D20, TECR, COG5, FCSK,
MT-CO1, DIAPH1, GABRB2, VPS11, IL2, PIGA, FMN2, MAPK3, LINS1, KIF5A, EMC1, PGAP1, PIK3CA, SERPINE1, MED23, CERT1, PRSS12, ATN1, SLC25A4, SGSM3, MT-CYB, MBOAT7, HNMT, LBR, TRAPPC9,
AMD1, MGMT, TNFRSF1B, NDST1, PIGS, SON, POLG2, CRBN, CACNA1D, GNB1, TRAPPC12, PIGP, NARS2, TBCK, MT-ND6, ACTB, VAMP2, ST3GAL5, FCGR2A, DPM1, CD40LG, ZC3H14, COQ2, METTL23, NR2F1,
NGLY1, GRIN2D, CSF2, P4HTM, CC2D1A, MAN1B1, GRIK2, UCHL1, RAB18, TIMM8A, ZFP30, CACNA1B, CRADD, FBXO31, COPB2, AMPD2, DOCK7, TNIK, CLCN4, FCGR2C, MT-CO3, IL6, NEUROD2, GABRB1, PIK3CD,
CACNA1E, ARHGDIA, EDC3, FRRS1L, ASNS, SPTBN4, DCPS, RAB3GAP2, MMP2, AHDC1, KDM5B, NADK2, KAT6A, VWF, B3GALNT2, EZR, CD40, PIK3CB, MT-ND1, RTEL1, PIK3CG
